Organism: Homo sapiens
Source: KEA3, STRING library
Content: functional partners from STRING

Associated proteins (448):
A1BG-AS1 AATF ABCB7 ABCC10 ABCD1 ABCD2 ABCD3 ABCD4 ABCF1 ABCF2 ABCF3 ABHD16A ABHD16B ACACA ACACB ACP2 ACSS1 ACTMAP ACTN4 ACYP1 ACYP2 ADCK1 ADCK2 ADCK5 AFG3L2
AHSA1 AIFM3 ALAD ALDH4A1 ALG1 ALKBH8 AMD1 ANAPC10 ANKLE2 ANKRD2 ANLN ANO10 APOL1 APRT APTX ARHGAP21 ARHGAP24 ARHGDIA ARL17A ARL17B ARMCX5 ARVCF ASH2L ATAD3A ATP13A1
ATP5F1B ATP5F1C ATP5F1E ATP5PB ATP5PD ATP5PO ATXN10 ATXN7 AZGP1 B9D2 BAG2 BCAP29 BCKDK BCS1L C15orf40 C16orf46 C19orf47 C1QBP C2 CAD CCDC183 CCDC30 CCDC32 CCNP CD151
CD27 CD2AP CDH4 CEACAM21 CEACAM4 CEACAM7 CFL1 CHCHD2 CHCHD4 CLDN1 CLK1 CLPB CLUH CMBL CNBD2 COL4A3 COL4A4 COL4A5 COP1 COQ10A COQ10B COQ2 COQ3 COQ4 COQ5
COQ6 COQ7 COQ8A COQ9 CORO1B COX10 COX11 COX15 COX18 CPOX CPS1 CRB2 CRIM1 CS CTNND1 CTSC CTU1 CUBN CYB5R4 CYC1 CYCS DARS2 DDHD1 DDHD2 DDX55
DECR1 DGKE DHODH DHX38 DLAT DMAC2 DTD1 DTD2 DUS4L DUT DYRK1B EMC1 EMP2 ENO3 EPRS1 ERAL1 ERBIN ETFDH EXOSC5 FAM161B FAN1 FAT1 FBXL4 FBXO21 FCGBP
FDPS FDX1 FDX2 FDXR FECH FGGY FMO1 FMO2 FMO3 FMO4 FMO5 FMO6P FOXRED2 FREM2 FREM3 GCLC GFM1 GGPS1 GJC3 GMPPB GMPS GOLPH3 GPR75 GPRIN3 GSTK1
HBZ HDDC3 HEATR5A HEATR6 HERC3 HERC6 HIGD1C HIPK3 HMBS HNRNPUL1 HPD HSCB HSPA9 HSPD1 IARS1 IDH3B IDI1 IDI2 IMMT INF2 INPP5E IPO4 IPO5 ITFG1 ITGA3
ITGB4 ITPKC JUP KANK1 KANK2 KANK4 KANSL1 KATNB1 KIRREL1 KLHL27 KMO LAGE3 LAMA2 LAMB2 LCMT1 LHFPL3 LIPT2 LMX1B LONP1 LONP2 LRPPRC MAGI2 MAP3K10 MDH1 MDN1
MIPEP MRI1 MRPL12 MRPL4 MRPL44 MRPL47 MRPS15 MRPS16 MRPS22 MRPS5 MRS2 MT-CYB MTERF4 MTRF1 MTRF1L MTRFR MVD MYH2 MYH9 MYO1C MYO1E MYO1G NAA35 NALCN NAP1L5
NCK1 NCK2 NDUFA13 NDUFA5 NEIL1 NEIL3 NEK8 NHLRC1 NIF3L1 NLN NNT NOL4 NOP56 NOP58 NPHS1 NPHS2 NT5C NUMBL NUP205 NUP93 NXF5 OGDH OGDHL OSR1 OTUD4
P2RX4 P4HTM PARL PASK PAX2 PBXIP1 PCSK4 PDCD11 PDK1 PDK2 PDK3 PDK4 PDSS1 PDSS2 PDYN PES1 PHB1 PIGY PISD PITRM1 PKP4 PLCE1 PLD1 PLD2 PLD6
PLEKHA6 PMM2 PMPCA PMPCB PMVK PNPLA6 PNPLA7 PNPO PODXL POLDIP2 POLR1B POLRMT PPARGC1A PPCDC PPCS PPM1K PPP1R1B PPP6C PPP6R3 PPTC7 PRDX6 PRKAR1A PRKAR1B PRKAR2A PRKAR2B
PRKG1 PRKG2 PSMA6 PTGDR PTGER3 PTPRO PTPRU RAB38 RAB4B RACK1 RANBP6 RBM34 RBM42 RFK RHPN1 RIOK1 RIOK2 RMND1 RNF103 RPS10 RRP12 SAGE1 SARS2 SART3 SCARB2
SCHIP1 SCN2A SCNN1A SCO2 SDHA SDR39U1 SEC23IP SERP2 SERTAD1 SERTAD3 SGPL1 SHKBP1 SIK3 SLC25A12 SLC25A13 SLC25A14 SLC25A27 SLC25A30 SLC25A32 SLC2A12 SMARCAL1 SMPDL3B SPG7 SPRED2 SPTBN2
SPTBN4 SPTLC2 SPTLC3 SQLE SRD5A3 STK40 STOML2 SUN5 SUOX SYNPO SYT14 TAF7 TAFAZZIN TANGO2 TBCEL TBXA2R THOP1 TIGD2 TIMM23 TIMM23B TIMM44 TIMM50 TJP2 TMEM237 TMEM91
TNS2 TOMM20 TP53RK TPI1 TPRKB TRIB1 TRIB2 TRIB3 TRIM33 TRIP6 TRIT1 TRMU TRPC6 TSFM TSPAN31 TTC21B TTC7A TTC7B TTC9B TWNK U2SURP UBA1 UBIAD1 UMPS UQCRFS1
UROD USP2 UXS1 VARS1 VDAC1 WDPCP WDR3 WDR31 WDR36 WDR73 WT1 WTIP XPNPEP3 YARS2 ZFYVE26 ZMAT2 ZMPSTE24 ZNF41 ZNF546 ZNF592 ZNF780A ZNF780B ZSWIM6

Kinase: COQ8B (coenzyme Q8B)
